Phenotype: abdominal 7 lateral monoscolopidial chordotonal organ lch1
Species: Drosophila melanogaster
Database: FlyBase phenotype annotations (phenotypic class, or the anatomical structure affected)
Description: Any abdominal lateral monoscolopidial chordotonal organ lch1 (FBbt:00002823) that is part of some abdominal segment 7 (FBbt:00000028).
Identifier: FBbt:00002830
Parent terms: is a abdominal lateral monoscolopidial chordotonal organ lch1; part of larval abdominal segment 7

Genes whose perturbation gives this phenotype (2):
- lola (longitudinals lacking): lola<2B13> PMID:8050351; lola<5D2> PMID:8050351
- Nrg (Neuroglian): Nrg<l10> (heat sensitive) PMID:9058324
